GO term: cellular response to stress
Species: Dictyostelium discoideum
Database: Gene Ontology annotations
Description: Any process that results in a change in state or activity of a cell (in terms of movement, secretion, enzyme production, gene expression, etc.) as a result of a stimulus indicating the organism is under stress. The stress is usually, but not necessarily, exogenous (e.g. temperature, humidity, ionizing radiation).
Identifier: GO:0033554
Parent terms: is a response to stress; is a cellular response to stimulus
Child terms with annotated genes: DNA damage response (247); cellular response to starvation (213); stress-activated protein kinase signaling cascade (1); cellular response to heat (10); response to endoplasmic reticulum stress (74); cellular response to topologically incorrect protein (32); regulation of translation in response to stress (2); cellular response to chemical stress (57); cellular response to hypoxia (1); integrated stress response signaling (1)
Aspect: biological process
Further genes annotated only to more specific terms: 589
Evidence codes: IDA direct assay; IEA electronic annotation

Genes annotated directly (2):
- DDB_G0269816 (kin17-like protein): involved in, IEA
- eRF3 (hypothetical protein): involved in, IDA PMID:39345220
